# positive regulation of cytoskeleton organization

Organism: Drosophila melanogaster
Source: Gene Ontology annotations
Aspect: biological process
Evidence codes: IEA electronic annotation; IMP mutant phenotype

Any process that activates or increases the frequency, rate or extent of the formation, arrangement of constituent parts, or disassembly of cytoskeletal structures.

Genes annotated directly (3):
- Abi (Abelson interacting protein): involved in, IMP PMID:24439376
- cher (cheerio): involved in, IMP PMID:10477759; IMP PMID:10556087
- nwk (nervous wreck): involved in, IEA

Further genes annotated to more specific terms (31):
- Rok (Rho kinase)
- nod (no distributive disjunction)
- spas (spastin)
- Whamy (WHAMM and JMY related)
- dia (diaphanous)
- CG43658 (uncharacterized protein)
- sals (sarcomere length short)
- DAAM (Dishevelled Associated Activator of Morphogenesis)
- Alms1a (Alstrom syndrome 1a)
- mv (mauve)
- mora (morgana)
- chb (chromosome bows)
- IRSp53 (Insulin receptor substrate 53 kDa)
- p38b (p38b MAP kinase)
- CG10376 (uncharacterized protein)
- hep (hemipterous)
- Nedd4 (Nedd4)
- Tm2 (Tropomyosin 2)
- Fhos (Formin homology 2 domain containing)
- msps (mini spindles)
- Vrp1 (Verprolin 1)
- mlt (mulet)
- RhoGEF4 (Rho guanine nucleotide exchange factor 4)
- Mms19 (Mms19)
- Cortactin (cortactin)
- Gorab (Golgin, RAB6 interacting)
- CG1674 (uncharacterized protein)
- Mnat9 (microtubule-associated Nat9)
- Jupiter (jupiter)
- Naus (Nausicaa)
- SCAR (SCAR)

Identifier: GO:0051495
Synonyms: positive regulation of cytoskeleton organisation; up regulation of cytoskeleton organization; up-regulation of cytoskeleton organization; upregulation of cytoskeleton organization
Parent terms: is a positive regulation of organelle organization; is a regulation of cytoskeleton organization
Regulates: positively regulates cytoskeleton organization
Child terms with annotated genes: positive regulation of actin filament polymerization (7); positive regulation of microtubule polymerization or depolymerization (10); positive regulation of actin filament bundle assembly (8); positive regulation of centriole replication (2); positive regulation of actin nucleation (5); positive regulation of sarcomere organization (2); positive regulation of cardiac myofibril assembly (1)
